AHR (aryl hydrocarbon receptor)
Homo sapiens, ChEA3 tissue library, upper GI

Content: genes co-expressed with the factor in samples of this tissue

Co-expressed genes (300):
LNPEP, EFCAB14, ZNF460, IL1R1, COL4A5, GLUL, H1-2, PCNX1, CPD, VSIG1, PLCG2, SLC4A4, LIFR, SPTBN1, MGAT5, ITGAV, RPS3AP43, SLC12A2, SACS, EIF4B, LAMC1, A2M, ATP11B, BIRC6, SPON1,
STT3B, MACF1, H1-3, RIMBP3C, ASH1L, SLC35F5, SEL1L, RP1-37M3.8, RBL2, TXNIP, SAR1B, HERC3, UBR4, PIK3C2G, FOSL2, AHNAK, ELAPOR1, H4C5, FAT1, CLIC4, TMEM181, DST, ARHGEF12, IL6ST, TAS2R20,
CLDN18, PPP1R12B, VPS13C, ATP2B4, TC2N, HIPK3, DENND11, HECTD1, AP004289.2, SLC39A7, DENND4C, H4C4, LRP1, SPCS3, TMT1A, CEMIP2, GCNT1, VPS13A, ABCA1, CTB-78O21.1, H4C16, AC008280.1, SYNE2, CYP2J2, COL12A1,
H1-5, ATL3, LAMB2, VPS13D, EIF2AK3, ZNF354B, CTD-2528L19.3, CLTC, KCNJ16, RNF169, GPR52, TAS2R19, ARHGAP31, SHLD2P2, ESRRG, SMG1, ASPH, MED13L, RPL7P31, UTRN, ZBTB37, SIK2, G3BP1, NOTCH2, ATP8B1,
TRIP12, MECOM, RPL39P28, ELK4, CMTM4, MIA3, RP11-644F5.17, COBLL1, ANXA10, VMP1, CTDSP1, BLTP1, CTDSP2, LRP6, TFR2, RASSF3, CTNNB1, PPIAP11, PTPRS, AFF4, TAS2R31, SSXP10, MYRIP, TMEM14EP, USP34,
TATDN2P2, ACER2, KIF4B, MITF, FAT3, SLC9A2, ARFGEF2, ABHD2, SLMAP, RP11-430C7.2, H3C2, TGFBR2, TFF2, IL33, IGF2R, SNRPGP18, RP11-712B9.6, RP11-797J4.1, NUP98, EDDM3CP, USP54, MTRNR2L8, DDX60L, ARFGEF1, COL4A1,
SH3D19, MBNL1, RP11-445J14.1, CCKAR, OTX2, PIKFYVE, PUM2, RP11-677M14.6, CBLIF, TAS2R3, LRIG1, HUWE1, ARHGEF37, BIVM-ERCC5, FEM1B, SGK1, ARHGEF11, AC004692.5, PLLP, HSPG2, H4C6, TMEM87B, ITGA1, IL13RA1, MIB1,
RASA1, DDX3X, RP4-597J3.1, RELL1, OGT, CH17-296N19.1, EEF2, ADH1C, TSPYL1, ATL2, HIPK2, STON1, QSOX1, DYNC1H1, RP11-218F4.2, AP1G1, PIP5K1B, RC3H2, NBAS, HERC1, ALPK3, LNX2, RANBP2, LPP, CANX,
HNRNPCP1, ZNF69, RNF213, ARHGAP12, LTBP1, AC013264.1, AKAP13, HTR1B, SLC39A9, TSPAN15, AC006994.1, CEP192, TGFBR1, PTAR1, TMPPE, HMGN1P2, PDCD4, PANK3, STAT3, TEAD1, TP53INP1, LYZ, C3, RP11-575G13.2, TNFSF13B,
PIK3C2A, USP9X, STAT6, SNX19, PPP3R1, RPS6KA3, INO80, SMYD1, RUNX1, MAN2A1, FUT9, DDX17, ITGA9, SERINC1, GATA6, OSBPL11, BLTP2, MAN1A1, SOS2, SACK1A, AC124914.3, TFCP2L1, FGA, DOCK2, MBOAT1,
YBX1P3, SH3BGRL2, HNRNPH1, MUC5AC, C7, MSL2, ZNF354C, IGHV3-23, TRAK1, MDN1, RP11-192M23.1, RP11-258C19.4, AHCTF1, AIG1P1, FOXA3, SMG1P3, ARHGEF28, SUMO2P17, SNX13, EDEM1, SP1, GUCD1, CRISPLD2, NDUFB4P6, APP,
JADE2, PTGER4, ABI3BP, CASP3, KLHL11, RDH10, CTNND1, PTPRH, ARRDC4, USP24, TLN1, KLF13, RALGAPA2, ADIPOR2, LGR4, VCL, SERPINB8, CPT1A, RP11-51L5.7, EIF4G2, ITGA4, AMOTL1, HIVEP2, ARPC4-TTLL3, MICALL1
